Transcription factor: ASXL1 (ASXL transcriptional regulator 1)
Organism: Homo sapiens
Source: TFLink, small- and large-scale evidence (part 1 of 2)

Targets (3949):
AAAS, AAMDC, AANAT, AAR2, AARS1, AARS2, AASDH, ABCA7, ABCB10, ABCD1, ABCD3, ABHD10, ABHD11, ABHD12, ABHD13, ABHD15, ABHD17B, ABHD3, ABITRAM, ABL1, ABRAXAS2, ABT1, ABTB1, ABTB2, ABTB3,
ACAA1, ACAD10, ACAD9, ACADSB, ACBD3, ACBD4, ACBD5, ACKR2, ACLY, ACO2, ACOT8, ACOX1, ACOX3, ACP2, ACP6, ACTA2, ACTN2, ACTN4, ACTR1A, ACTR3, ACTR3B, ADAM9, ADAMTS1, ADAMTS17, ADAP2,
ADAR, ADAT2, ADCK1, ADH5, ADK, ADNP, ADO, ADORA2A, ADPRM, ADPRS, ADSL, AEN, AFF4, AFG1L, AFG2B, AFMID, AFTPH, AGA, AGFG1, AGFG2, AGL, AGPAT2, AGPAT3, AGPAT4, AGTPBP1,
AHCYL2, AHI1, AHSA1, AHSA2P, AIDA, AIMP2, AIP, AIRIM, AK2, AK7, AKAP1, AKAP13, AKAP3, AKAP8, AKIRIN2, AKT2, ALCAM, ALDH16A1, ALDH1L2, ALDH4A1, ALDH6A1, ALG11, ALG12, ALG3, ALG5,
ALG8, ALG9, ALKBH1, ALKBH3, ALKBH4, ALKBH6, ALKBH8, ALOXE3, ALYREF, AMACR, AMD1, AMDHD2, AMER1, AMN1, ANAPC15, ANAPC16, ANAPC2, ANAPC5, ANG, ANGEL2, ANK2, ANKH, ANKHD1, ANKHD1-EIF4EBP3, ANKIB1,
ANKLE2, ANKRA2, ANKRD11, ANKRD13B, ANKRD13C, ANKRD13C-DT, ANKRD16, ANKRD17, ANKRD24, ANKRD26, ANKRD31, ANKRD33B, ANKRD34A, ANKRD49, ANKRD54, ANKRD7, ANKS1A, ANO6, ANP32A, ANP32B, ANP32E, ANTXRL, ANXA11, ANXA5, ANXA6,
AP1G1, AP2A1, AP3B1, AP3M1, AP4M1, AP5S1, APBA3, APBB3, APEX1, APIP, APMAP, APOBEC3D, APOLD1, APPBP2, APPL1, APRT, APTX, AQR, AREL1, ARF1, ARF5, ARF6, ARFGEF2, ARFIP1, ARFIP2,
ARHGAP1, ARHGAP18, ARHGAP21, ARHGAP26, ARHGAP4, ARHGDIA, ARHGEF11, ARHGEF37, ARID1A, ARID1B, ARID2, ARID3B, ARID4A, ARID4B, ARID5A, ARIH1, ARIH2, ARIH2OS, ARL1, ARL13B, ARL15, ARL3, ARL5A, ARL5B, ARL6IP1,
ARL6IP6, ARMC1, ARMC2, ARMH3, ARMH4, ARPC1A, ARPC4-TTLL3, ARPC5, ARPC5L, ARPIN-AP3S2, ARRDC3, ARSK, ASB6, ASCC2, ASF1B, ASH1L, ASPHD2, ASXL1, ASXL2, ATAD2, ATAD3A, ATF2, ATF6, ATF7, ATF7-NPFF,
ATF7IP, ATG10, ATG14, ATG16L2, ATG3, ATG4C, ATG4D, ATG5, ATG9A, ATL2, ATP11A, ATP13A1, ATP13A4, ATP2B1, ATP5F1A, ATP5F1B, ATP5F1C, ATP5F1E, ATP5IF1, ATP5MF-PTCD1, ATP5MK, ATP5PF, ATP5PO, ATP6AP1L, ATP6V0A1,
ATP6V0A2, ATP6V0D1, ATP6V1A, ATP6V1B2, ATP6V1D, ATP6V1E2, ATP6V1G1, ATP7B, ATP8A1, ATPSCKMT, ATRIP, ATRN, ATXN1, ATXN1L, ATXN2, ATXN2L, ATXN7L1, ATXN7L3B, AUNIP, AURKA, AURKAIP1, AURKB, AVL9, AXDND1, B3GALT6,
B3GNT2, B4GAT1, BAG1, BAG3, BAHCC1, BAIAP2, BAIAP2L1, BANF1, BAP1, BARX2, BAZ1B, BAZ2A, BBIP1, BBLN, BBOF1, BBS1, BBS10, BBS4, BCAP31, BCAR3, BCAS2, BCAS3, BCAT2, BCCIP, BCDIN3D,
BCKDHB, BCL11B, BCL2L12, BCL2L13, BCL2L2, BCL9L, BCLAF1, BECN1, BEND3, BET1, BET1L, BFSP1, BHLHE40, BICD1, BICD2, BICRAL, BIVM, BIVM-ERCC5, BKGD, BLCAP, BLM, BLOC1S5, BLOC1S5-TXNDC5, BLTP1, BLTP3B,
BLVRA, BMP2K, BMP6, BMPR1A, BMPR2, BMS1, BOLA1, BOP1, BORCS5, BORCS6, BORCS7, BORCS7-ASMT, BPGM, BPNT2, BRAF, BRAP, BRCA1, BRCA2, BRCC3, BRD8, BRD9, BRIP1, BRIX1, BRK1, BROX,
BRWD3, BSDC1, BTAF1, BTBD1, BTBD10, BTF3, BTF3L4, BTG1, BTG2, BTK, BTN2A2, BUB1, BUD13, BUD31, BYSL, BZW2, C10orf143, C11orf65, C11orf71, C11orf98, C12orf43, C12orf60, C16orf46, C16orf95, C17orf100,
C17orf75, C18orf32, C18orf54, C19orf12, C19orf44, C19orf47, C19orf48P, C1orf174, C1orf21, C1orf232, C1orf50, C1orf52, C1orf74, C1QL4, C1QTNF6, C21orf58, C22orf46P, C2CD3, C2CD5, C2orf15, C2orf42, C2orf68, C2orf76, C2orf81, C3orf52,
C5orf15, C5orf22, C5orf34, C5orf63, C6orf120, C6orf52, C6orf62, C8orf44, C8orf88, C9orf72, C9orf85, CA13, CA8, CAAP1, CABLES1, CACHD1, CAGE1, CALM1, CALM2, CALM3, CALR, CALU, CAMK2D, CAMKMT, CAMSAP1,
CAMSAP2, CAND1, CANX, CAPG, CAPS2, CAPZA2, CAPZB, CARD19, CARF, CARHSP1, CARS2, CASC3, CASP3, CAT, CATSPERD, CAV1, CBFA2T2, CBL, CBLL1, CBR4, CBX3, CBX4, CBX5, CC2D1A, CCDC107,
CCDC124, CCDC134, CCDC14, CCDC148, CCDC15, CCDC159, CCDC170, CCDC174, CCDC191, CCDC25, CCDC28A, CCDC28A-AS1, CCDC28B, CCDC40, CCDC43, CCDC59, CCDC6, CCDC66, CCDC7, CCDC77, CCDC8, CCDC82, CCDC85B, CCDC87, CCDC88A,
CCDC90B, CCDC97, CCN1, CCN2, CCNB1, CCNB1IP1, CCNC, CCND2, CCND3, CCNF, CCNG1, CCNI, CCNL2, CCNT1, CCNYL1, CCSER1, CCT5, CCT6A, CCT6B, CCT8, CD2AP, CD2BP2, CD46, CD59, CD68,
CD72, CD99L2, CDADC1, CDC20, CDC23, CDC25A, CDC25C, CDC26, CDC27, CDC37, CDC37L1, CDC42EP1, CDC42EP4, CDC42SE1, CDC50A, CDCA4, CDCA8, CDHR3, CDK1, CDK12, CDK13, CDK19, CDK2, CDK5RAP2, CDKAL1,
CDKL5, CDKN2AIP, CDKN2B, CDKN2C, CDR2L, CDV3, CEBPA, CEBPZOS, CELSR3, CENATAC, CENPA, CENPH, CENPK, CENPL, CENPP, CENPQ, CENPU, CENPW, CEP15, CEP170B, CEP192, CEP250, CEP290, CEP350, CEP43,
CEP55, CEP83, CEP89, CEP95, CERS5, CES2, CETN3, CFAP210, CFAP36, CFAP410, CFAP418, CFAP97D1, CFDP1, CHAC2, CHAF1A, CHAF1B, CHAMP1, CHCHD1, CHCHD2, CHD1, CHERP, CHML, CHMP1B, CHMP4C, CHMP5,
CHN2, CHRNA5, CHST12, CHST8, CHTF8, CHUK, CHURC1-FNTB, CIAO2A, CIAO2B, CIC, CIP2A, CIRBP, CISD2, CIT, CITED2, CKAP2, CKLF, CKLF-CMTM1, CKS1B, CKS2, CLASP1, CLASRP, CLCC1, CLCN2, CLCN3,
CLCN6, CLDN6, CLHC1, CLK1, CLNS1A, CLPX, CLSPN, CLTC, CLTCL1, CLYBL, CMC1, CMC4, CMPK1, CMTR1, CNBD2, CNBP, CNIH4, CNKSR3, CNNM4, CNOT1, CNOT10, CNOT12, CNOT2, CNOT6L, CNOT7,
CNPY3, CNTLN, COA4, COA5, COA6, COA7, COCH, COG2, COG4, COG8, COL19A1, COL6A1, COL6A2, COLGALT1, COMMD1, COMMD2, COMMD3-BMI1, COMMD7, COPA, COPB2, COPE, COPG1, COPS3, COPS6, COPS7A,
COPS7B, COQ2, COQ5, COQ9, CORO1C, COX10, COX11, COX15, COX16, COX18, COX20, COX5B, COX6A1, COX6B1, COX7C, COX8A, COXFA4, CPLANE2, CPNE1, CPS1, CPSF2, CPSF4, CPSF6, CPSF7, CPTP,
CRADD, CRAMP1, CRBN, CREB1, CREB3, CREB3L4, CREBL2, CREBRF, CREG1, CREM, CRKL, CRLF3, CRLS1, CROT, CRPPA, CRTC3, CSGALNACT2, CSKMT, CSNK1A1, CSNK1E, CSNK1G3, CSNK2A1, CSNK2A2, CSPP1, CSRP2,
CSTF1, CSTF2, CSTF2T, CSTPP1, CTBP2, CTC1, CTDSPL2, CTH, CTNNAL1, CTNNBIP1, CTNNBL1, CTTN, CTTNBP2NL, CUL2, CUL3, CWC27, CWF19L1, CWF19L2, CXCR4, CXXC4, CYB561D2, CYB5A, CYB5D1, CYB5D2, CYB5R5,
CYBC1, CYCS, CYP20A1, CYP4V2, CYSRT1, CZIB, DAAM1, DAB1, DACH1, DAGLB, DAPK3, DBF4B, DBI, DBT, DCAF1, DCAF16, DCAF17, DCAF7, DCAF8, DCAKD, DCBLD2, DCLRE1A, DCLRE1C, DCP2, DCPH1,
DCTN6, DCUN1D2, DCUN1D3, DCUN1D5, DCXR, DDB2, DDHD1, DDI2, DDIT3, DDIT4, DDOST, DDRGK1, DDX10, DDX19A, DDX19B, DDX21, DDX27, DDX39A, DDX42, DDX46, DDX49, DDX50, DDX51, DDX54, DDX55,
DDX6, DEDD2, DELE1, DENND10, DENND2B, DENND4A, DENND6A, DENR, DEPDC1B, DEPDC4, DEPDC5, DEPDC7, DEPP1, DERPC, DESI1, DESI2, DFFA, DGAT1, DGCR8, DGKA, DHCR7, DHFR, DHODH, DHPS, DHRS3,
DHTKD1, DHX15, DHX29, DHX36, DHX37, DHX38, DHX9, DIAPH1, DIAPH3, DIDO1, DIMT1, DIP2A, DIS3, DISP3, DKC1, DLEU1, DLG2, DLG4, DLL4, DLX1, DLX2, DLX6, DMAC2L, DMGDH, DMTF1,
DMWD, DNAAF10, DNAAF5, DNAAF9, DNAH7, DNAI4, DNAI7, DNAJA2, DNAJB11, DNAJB14, DNAJB4, DNAJB9, DNAJC11, DNAJC2, DNAJC25, DNAJC25-GNG10, DNAJC27, DNAJC3, DNAJC30, DNAL1, DNASE2, DNM1, DNM1L, DNMT1, DNMT3B,
DOCK4, DOHH, DOLK, DONSON, DOP1A, DOP1B, DPH1, DPH3, DPH7, DPM1, DPP8, DPP9, DPY19L3, DPY30, DR1, DRAM2, DRC10, DRC9, DRG1, DRG2, DSTN, DSTYK, DTD2, DTYMK, DUS3L,
DUSP1, DUSP12, DUSP13B, DUSP18, DUSP4, DUSP5, DVL2, DYNLL2, DYNLT1, DYNLT2B, DYRK1B, DYRK3, DYRK4, DZANK1, DZIP1, DZIP3, E2F2, E2F3, E2F4, E2F7, EAPP, EARS2, EBF2, EBF3, ECE1,
ECI2, ECSIT, EDEM2, EDF1, EDRF1, EEA1, EEF1AKMT2, EEF1AKMT4-ECE2, EEF1E1, EEF1E1-BLOC1S5, EEF1G, EEF2, EEIG1, EFCAB11, EFCAB14, EFCAB7, EFHB, EFHC1, EFHD2, EFNB1, EFNB2, EGLN2, EGR1, EGR3, EHHADH,
EI24, EID2B, EIF1, EIF1AD, EIF2A, EIF2AK3, EIF2AK4, EIF2B1, EIF2B2, EIF2B4, EIF2D, EIF2S1, EIF2S2, EIF3A, EIF3B, EIF3D, EIF3J, EIF3K, EIF3M, EIF4A1, EIF4A3, EIF4EBP1, EIF4EBP2, EIF4ENIF1, EIF4G2,
EIF4G3, EIF5B, EIF6, EIPR1, ELAC1, ELAC2, ELAVL2, ELF1, ELK4, ELOA, ELOB, ELOF1, ELP1, ELP6, EMC1, EMC2, EMC4, EMC6, EMC7, EMC8, EMC9, EME1, EME2, EMG1, EML5,
EMSY, EN2, ENAH, ENDOG, ENO1, ENO4, ENOPH1, ENPP1, ENPP4, ENSA, ENTPD6, ENTR1, EP300, EP400, EP400P1, EPHA2, EPHA7, EPHB2, EPHB3, EPM2AIP1, EPOR, EPRS1, EPS8, ERAL1, ERAP1,
ERBB2, ERCC3, ERCC4, ERCC6L, ERCC6L2, ERCC8, ERF, ERGIC1, ERGIC2, ERGIC3, ERH, ERI2, ERI3, ERLEC1, ERO1A, ERO1B, ERP29, ERP44, ERRFI1, ESD, ESF1, ESPL1, ESR2, ESRRA, ESS2,
ESYT1, ETF1, ETFA, ETFB, ETNK1, ETV3, EXOC3L1, EXOC8, EXOSC1, EXOSC10, EXOSC5, EXOSC6, EXOSC9, EXT1, EXTL2, EYA4, EZH2, EZR, F11R, F3, FA2H, FAABTP, FABP4, FADD, FADS2,
FAF1, FAHD2A, FAM114A2, FAM120C, FAM131A, FAM149B1, FAM151B, FAM161A, FAM162A, FAM168A, FAM168B, FAM174B, FAM174C, FAM185A, FAM187A, FAM193A, FAM216A, FAM218A, FAM219A, FAM222A, FAM227B, FAM229B, FAM24B, FAM32A, FAM43A,
FAM53C, FAM76A, FAM89A, FAM89B, FAM8A1, FANCA, FANCB, FANCC, FANCD2, FANCG, FANCI, FANCM, FASN, FASTK, FASTKD1, FASTKD3, FAT1, FBL, FBXL17, FBXL3, FBXL5, FBXO11, FBXO15, FBXO17, FBXO28,
FBXO30, FBXO38, FBXO45, FBXO46, FBXO5, FBXO7, FBXW11, FBXW2, FBXW7, FBXW9, FCF1, FCHO2, FDPS, FDXR, FEM1B, FEM1C, FEN1, FERRY3, FGD4, FGD6, FGF9, FGFR1OP2, FGFR2, FGFR3, FGGY,
FH, FHIP1A, FHIP1B, FHOD1, FIGN, FIMP1, FIS1, FKBP14, FKBP15, FKBP2, FKBP3, FKBP7, FLAD1, FLRT3, FLVCR1, FMC1, FMNL2, FMR1, FN3KRP, FNBP1L, FNBP4, FNDC3B, FNIP1, FOLR3, FOSB,
FOXC1, FOXD1, FOXF1, FOXF2, FOXM1, FOXN4, FOXO1, FOXO3, FOXP4, FOXRED1, FRA10AC1, FRAS1, FRAT2, FREM2, FRMD5, FRRS1, FRS2, FRS3, FRYL, FSAF1, FSCN1, FTL, FUBP1, FUCA2, FUS,
FUZ, FYCO1, FYN, FYRD1, FZD5, FZD8, FZD9, G2E3, G3BP2, G6PC3, GABARAPL1, GABPB1, GABPB2, GADD45B, GADD45G, GADD45GIP1, GALK2, GALNT11, GALNT3, GALT, GAMT, GAN, GAPDH, GAPVD1, GAREM1,
GARS1, GATA6, GATB, GATC, GATM, GBF1, GBX2, GCFC2, GCKR, GCN1, GDAP2, GDE1, GDF1, GDF5, GDNF, GEMIN2, GEMIN5, GEMIN6, GET3, GET4, GFER, GFI1, GFOD2, GFPT1, GGA1,
GGCT, GGCX, GID8, GIN1, GINS1, GINS4, GIPC2, GLA, GLB1, GLB1L, GLCE, GLMN, GLO1, GLS, GLYATL2, GMEB2, GMNN, GMPPA, GMPPB, GMPS, GNA12, GNAI3, GNAT2, GNB1L, GNG7,
GNL2, GNL3L, GNPAT, GNPDA2, GOLGA3, GOLGA5, GOLGA8A, GOLGB1, GOLIM4, GOLPH3, GOLPH3L, GOLT1B, GOPC, GORAB, GOSR1, GOSR2, GOT1, GPALPP1, GPATCH2, GPATCH2L, GPATCH3, GPATCH4, GPATCH8, GPBP1, GPBP1L1,
GPC4, GPC6, GPN2, GPN3, GPR137C, GPR176, GPR180, GPR19, GPR21, GPT2, GPX4, GREM2, GRK3, GRK4, GRK5, GRM3, GRPEL1, GRPEL2, GSK3A, GSK3B, GSKIP, GSTZ1, GTF2A2, GTF2E1, GTF2H1,
GTF2H3, GTF2H5, GTF2I, GTF3C1, GTF3C5, GTPBP1, GTPBP2, GUCD1, GUF1, GUK1, GUSB, GVQW3, GYS1, GZF1, H1-10, H1-2, H1-4, H2AC11, H2AC12, H2AC20, H2AC21, H2AC25, H2AC4, H2AC6, H2AC7,
H2AX, H2AZ2, H2BC11, H2BC12, H2BC13, H2BC15, H2BC17, H2BC21, H2BC26, H2BC4, H2BC5, H3C1, H4C1, H6PD, HACL1, HADH, HADHA, HAND2, HAPSTR1, HARS2, HAUS5, HAVCR2, HBEGF, HDAC1, HDAC5,
HDGF, HDHD2, HEATR1, HEATR5A, HEBP1, HECA, HECTD1, HECTD3, HEG1, HELB, HELQ, HELZ2, HEMK2, HERC1, HERC5, HERPUD1, HES1, HES7, HESX1, HEXIM1, HEY2, HGH1, HGSNAT, HHAT, HHEX,
HIF1A, HIGD2A, HIGD2B, HILPDA, HINFP, HINT3, HIRA, HJURP, HJV, HMBOX1, HMBS, HMCES, HMCN1, HMGA1, HMGA2, HMGB1, HMGB2, HMGN4, HMGXB4, HMMR, HNRNPA0, HNRNPA1, HNRNPA2B1, HNRNPA3, HNRNPAB,
HNRNPC, HNRNPF, HNRNPH2, HNRNPK, HNRNPM, HNRNPR, HNRNPU, HNRNPUL2, HNRNPUL2-BSCL2, HOMER1, HOOK1, HOXA1, HOXA11, HOXA3, HOXA6, HOXA9, HOXB3, HOXB6, HOXB9, HOXC4, HOXC6, HOXD10, HOXD13, HP1BP3, HPS5,
HPS6, HS2ST1, HS3ST3A1, HS3ST3B1, HS6ST3, HSBP1, HSCB, HSD17B10, HSD17B11, HSDL2, HSF2, HSF2BP, HSP90B1, HSPA13, HSPA14, HSPA4, HSPA5, HSPA6, HSPA9, HSPB6, HSPE1, HSPE1-MOB4, HSPG2, HTT, HUWE1,
IARS1, IBA57, IBTK, ICE2, ID1, ID4, IDE, IDH1, IDH3B, IER2, IER3IP1, IER5, IER5L, IFFO1, IFNGR1, IFT122, IFT172, IFT20, IFT27, IFT56, IFT57, IFT70A, IGF2BP1, IGF2BP2, IGF2BP3,
IGFBP5, IGHMBP2, IKBKB, IKZF5, IL13RA1, IL18, IL23A, IL4I1, IL5, IL5RA, IL6ST, ILF2, ILF3, IMMP1L, IMMT, IMPA2, IMPACT, IMPDH2, ING1, ING3, ING4, ING5, INKA2, INO80, INO80B,
INO80B-WBP1, INPP5A, INPP5B, INPP5F, INSIG1, INTS10, INTS13, INTS14, INTS2, INTS4, INTS5, INTS6L, INTS9, INVS, IP6K1, IPO11, IPO7, IQCC, IQCH, IRAK1BP1, IRAK4, IRF1, IRF2, IRF2BP2, IRF2BPL,
IRF3, IRF6, IRGQ, IRS2, IRX5, ISCU, ISG15, ISL2, ISOC1, IST1, ISY1, ITGA2, ITK, ITPKC, ITPR1, ITPR2, ITPRIP, ITPRIPL2, ITSN1, IVD, JAG1, JAK1, JARID2, JKAMP, JMJD6,
JMJD8, JMY, JPT2, JRKL, JTB, JUNB, JUND, KANK1, KANSL2, KAT6A, KATNAL1, KATNAL2, KATNB1, KATNIP, KAZALD1, KBTBD4, KBTBD6, KBTBD8, KCNB2, KCNG1, KCNK1, KCNK5, KCNN3, KCTD10, KCTD11,
KCTD16, KCTD19, KCTD3, KCTD5, KCTD7, KCTD9, KDM1A, KDM1B, KDM2B, KDM4A, KDM4B, KDM4D, KDM5A, KDM5B, KDM6A, KDM7A, KDSR, KHDC1, KHDC4, KHDRBS3, KIAA0513, KIAA0753, KIAA0825, KIAA1143, KIAA1958,
KIAA2013, KICS2, KIF11, KIF15, KIF16B, KIF18A, KIF18B, KIF1C, KIF20A, KIF20B, KIF26A, KIF2C, KIF3A, KIF5B, KIF7, KIFBP, KIN, KIT, KIZ, KLF15, KLF6, KLHDC3, KLHDC4, KLHL11, KLHL22,
KLHL23, KLHL24, KLHL27, KLHL32, KLHL5, KLHL7, KLHL9, KLLN, KLRG1, KMT2A, KMT2E, KMT5B, KMT5C, KNL1, KNTC1, KPNA1, KPNA5, KPNB1, KRABD2, KRCC1, KRR1, KRT222, KRT8, KTI12, KXD1,
LAMA3, LAMC1, LAMTOR2, LAMTOR4, LARP4B, LARS1, LASP1, LATS2, LBH, LCA5, LDAH, LDHA, LDHC, LDLR, LEMD2, LEMD3, LEPROTL1, LGALS3BP, LGR4, LHX4, LIG3, LIG4, LIMA1, LIMS1, LIN37,
LIN52, LIN54, LIN7C, LIPA, LIPT2, LIX1L, LLPH, LMBR1, LMBRD2, LMNB2, LMO4, LMTK2, LMTK3, LNPEP, LONRF3, LOX, LPCAT4, LPIN3, LPXN, LRBA, LRCH3, LRCH4, LRIG2, LRP11, LRP12,
LRP2, LRP3, LRP5L, LRP6, LRPPRC, LRRC23, LRRC24, LRRC27, LRRC28, LRRC36, LRRC37B, LRRC40, LRRC45, LRRC46, LRRC47, LRRC57, LRRC58, LRRC59, LRRC75B, LRSAM1, LSG1, LSM10, LSM4, LSM5, LSM7,
LSM8, LTAP1, LTK, LTN1, LTO1, LTV1, LUC7L3, LXN, LYAR, LYPLA1, LYPLAL1, LYRM2, LYRM7, LYSMD1, LYSMD4, LZIC, MACO1, MAD2L1BP, MADCAM1, MADD, MAEA, MAF, MAF1, MAFA, MAFB,
MAFK, MAGEF1, MAGI3, MAGOHB, MAMDC4, MAML1, MAML3, MAN1A1, MAN2C1, MANBA, MANBAL, MANEA, MAP1LC3B, MAP2K1, MAP2K2, MAP2K3, MAP2K4, MAP2K5, MAP2K7, MAP3K10, MAP3K12, MAP3K13, MAP3K21, MAP3K3, MAP3K7,
MAP3K8, MAP4K1, MAPK1, MAPK1IP1L, MAPK8IP3, MAPK9, MAPKAP1, MAPKAPK2, MAPKAPK5, MARCHF3, MARCHF6, MARCKS, MARK1, MAST4, MASTL, MAT2A, MAU2, MAVS, MAZ, MBD3, MBD4, MBD5, MBD6, MBIP, MBTPS1,
MBTPS2, MCL1, MCM3AP, MCM4, MCM5, MCM6, MCMBP, MCOLN2, MCPH1, MCRIP1, MCRIP2, MCRS1, MCTP2, MCU, MDH2, MDM2, MDM4, MDN1, MDP1, MEAF6, MECR, MED1, MED10, MED14, MED17,
MED18, MED19, MED20, MED21, MED22, MED28, MED29, MED4, MEF2D, MEGF8, MELK, MEPCE, METTL15, METTL16, METTL17, METTL18, METTL23, METTL25, METTL25B, METTL26, METTL2A, METTL2B, METTL3, METTL4, METTL5,
MFAP3, MFGE8, MFHAS1, MFN1, MFSD2A, MGAT2, MGME1, MGMT, MGRN1, MGST3, MIA3, MIB1, MICOS10, MICOS10-NBL1, MICU3, MIIP, MINDY2, MINDY3, MIOS, MIR1915HG, MIS18A, MIX23, MKI67, MKKS, MKNK2,
MKRN2, MLH1, MLXIP, MMACHC, MMP17, MMS22L, MMUT, MND1, MNX1, MOB1A, MOCOS, MOCS3, MOGS, MON2, MORC2, MORC3, MORN1, MOSPD1, MOSPD2, MOSPD3, MPI, MPND, MPP3, MPV17L2, MRE11,
MRGBP, MRI1, MRM2, MRM3, MROH1, MRPL10, MRPL12, MRPL14, MRPL18, MRPL19, MRPL20, MRPL21, MRPL22, MRPL27, MRPL3, MRPL32, MRPL33, MRPL35, MRPL36, MRPL42, MRPL43, MRPL46, MRPL47, MRPL49, MRPL50,
MRPL51, MRPL52, MRPL54, MRPL55, MRPL57, MRPS10, MRPS11, MRPS14, MRPS15, MRPS16, MRPS18A, MRPS18C, MRPS25, MRPS28, MRPS30, MRPS31, MRPS34, MRPS35, MRPS7, MRS2, MRTFA, MRTO4, MSH4, MSI1, MSX1,
MTARC1, MTARC2, MTCH1, MTERF3, MTERF4, MTF1, MTF2, MTFP1, MTFR2, MTG2, MTHFD1, MTHFS, MTHFSD, MTIF2, MTIF3, MTMR12, MTOR, MTPN, MTR, MTRES1, MTREX, MTRFR, MTTP, MTX2, MTX3,
MUC1, MUL1, MXD4, MXI1, MYB, MYCBP2, MYD88, MYH10, MYLIP, MYNN, MYO10, MYO1E, MYO9B, MYPOP, MYSM1, MZT1, N4BP2, N4BP2L2, NAA30, NAA35, NABP1, NABP2, NAF1, NAGA, NAIF1
